Phenotype: colony color: abnormal
Species: Saccharomyces cerevisiae S288C
Database: Saccharomyces Genome Database phenotype annotations
Description: The color of colonies of cells growing on a solid substrate.

Genes whose perturbation gives this phenotype (6):
- ADE2 (phosphoribosylaminoimidazole carboxylase ADE2): null, classical genetics, colonies are red; colonies expressing yEmRFP fluorescent protein are purple; purple color conveyed b PMID:18493083
- GSH1 (glutamate--cysteine ligase): null, classical genetics, mutants do not develop violet-red color in nitroprusside assay PMID:1687097
- ADE12 (adenylosuccinate synthase): null, classical genetics, red pigment color in an ade1 or ade2 mutant background, on medium containing adenine PMID:5807803
- IRA1 (GTPase-activating protein IRA1): null, classical genetics, tanner-colored colonies PMID:33901283
- IRA2 (Ras GTPase activating protein IRA2): null, classical genetics, tanner-colored colonies PMID:33901283
- ADE1 (phosphoribosylaminoimidazolesuccinocarboxamide synthase): null, classical genetics, red colonies PMID:6373504
